Transcription factor: ZNF821 (zinc finger protein 821)
Species: Homo sapiens
Database: ChEA3 tissue library, all tissues
Content: genes co-expressed with the factor in samples of this tissue

Co-expressed genes (300):
ASS1P5, CICP19, GCNT2P1, MMP20, PPP1R8P1, MAN1A2P1, ZNF562, RP11-747H7.1, RP11-1148O4.1, RP11-420J11.1, CDC42EP3P1, OFD1P17, RP4-738P11.4, VWC2, CRMP1, TUBB8P1, GABRA6, AWAT1, TMCC3, DUXAP1, MLLT11, MARK2P8, CKBP1, AC073135.8, CICP6,
CNGA1, RP11-298A10.1, CEP78, RP11-641C17.4, AC005758.1, RBM17P2, SGCD, COX4I1P1, RP11-487I5.4, FBXO47, TUBB2B, CTD-2012B7.1, OPN5, TUBB3, SPHK2, DPYSL5, TUBA1A, RP11-479F13.1, JPT1, CTD-3233P19.8, MAGED4B, NREP, ATAT1, RPS4XP21, VAX1,
LGI1, SLC26A5, ACTL6B, TERF2IP, RP1-102G20.4, HTR5A, BLCAP, OVOL3, RPS15AP36, INA, KLC1, TUBB2A, FXYD6, GDPD3, RP11-206P5.2, RP11-351O1.4, RP11-478H16.1, AC007679.4, ZNF969P, PIWIL2, PAFAH1B3, FEZ1, RTN1, SLCO5A1, MAP2,
GNG2, SSX6P, CTD-2353N24.1, GDAP1, HSDL1, RPS20P4, MAPK10, ZNF627, ACER2, TAGLN3, FNBP1L, ATCAY, MTCYBP21, ST8SIA2, REEP1, PAK5, NIM1K, CFAP263, SDHDP6, C18orf32, RP11-346J10.2, RUFY3, GSTA4, ZSCAN22, YWHAQ,
RP11-345I18.4, ELAVL2, CCDC144A, R3HDM2P2, USP11, ZFYVE19, SOX11, WSB1, ATL1, TFAMP1, TDRD5, PCDHB2, SLC9A7P1, STMN1, ATXN7L3B, TMPRSS7, B3GNT5, PFN2, TMEM35A, ENO2, MTND5P19, GDAP1L1, ENPP7P14, AEN, SMIM18,
IP6K2, PNMA1, FRRS1L, BEX1, NAP1L3, RCN2, MGAT4D, TVP23BP1, MORN4, WDR47, GNG3, DLX1, ZNF280C, RP11-927P21.12, MACROH2A2, RP11-61L23.2, CTNNA2, CELF3, FSD1, RP11-570L14.1, DLX5, RPS3AP23, ZC4H2, AC007906.1, MAPK8,
NSG1, ADCY10P1, CTD-2372A4.1, RP11-166J22.1, MAGED1, TMEM169, TUBB2BP1, TNN, ELAVL4, CYP4F22, UBE2E3, MOAP1, PJA1, NUDT11, NANOGNB, DPYSL4, RTN3, GAL3ST2, STMN4, NGRN, PCBP4, AC139085.2, PPFIA2, RP11-141P6.1, CDC27P1,
GRIK5, TRO, SLC16A14, RP11-17M15.2, BMERB1, RPS23P5, PKMP4, SYT11, RP11-306K13.1, BTF3L4, ZC3H12B, CTD-2649C14.1, SH3GL1P3, SERINC1, HNRNPDL, ZNF429, TCEAL7, NRXN3, ATP6V0E2, CXADR, FBXL2, PPIAP32, GABARAPL2, APBA2, FAM241B,
SARAF, PKIA, TUBAP2, DNAJC18, GAD1, GABRA3, GPM6A, OAZ2, BEX4, POU3F4, LRFN5, MAGEL2, IL5RA, RUNX1T1, PGAP1, CDK5R1, MRFAP1L1, ADAMTS20, WASF1, TMEM59L, BSCL2, HSD11B1L, PPP2R1A, NR5A2, PGM2L1,
ZCCHC18, CD200, RPS2P45, PHACTR3, TRIM36, EIF1B, SLITRK1, AP005901.1, DNAAF9, MSH4, PTBP2, MAGED4, NOVA1, CLASP2, MARVELD3, PODXL2, POU3F3, CACFD1, CCDC184, APBB1, PXYLP1, NEBL, ZNF780A, JAKMIP2, TPGS2,
PNMA8A, RP13-122B23.9, TRAJ34, DCC, RAB3A, BEND5, ARMCX1, KLF7, DCTN3, TRBV29-1, CPT1C, DNAJA1, UCHL1, CTD-3006G17.2, DLX2, AL691477.1, FZD3, C5orf63, H3-3A, MRRF, NLGN3, RP11-1212A22.7, NOL4, CTD-2298J14.1, TMSB15A,
POLB, RPS6KL1, SMPD4P1, GET1, SOX4, GNG4, RUFY2, VN1R7P, TBCB, SVBP, CTD-2012J19.2, CACNB3, SLC32A1, BRD3, TRIM2, MATCAP1, ATP6V1G2, DUX4L34, KCTD7, ZNF546, BEX2, PCSK1N, UNC119, MCRIP1, SSX13P
